Transcription factor: FOXD4L4 (forkhead box D4 like 4)
Species: Homo sapiens
Database: ChEA3 tissue library, heart
Content: genes co-expressed with the factor in samples of this tissue

Co-expressed genes (300):
RP11-121C6.4, RP11-3B7.7, NANOGNBP2, MTHFD2P7, RP1-62D2.4, CTA-298G8.2, PDE6H, C1orf185, A3GALT2, AC090625.1, CXCL6, RP11-89B16.2, CTD-2566J3.2, RP11-281O15.2, C20orf141, RPS27P16, CFL1P6, STK25P1, AC007677.2, SLC25A15P3, DPRXP5, RP11-794P6.2, LCE2D, CH507-254M2.4, MS4A5,
MTND4P32, RP11-165N19.2, ASS1P1, C2CD4A, RP4-778K6.1, ABT1P1, RP11-307F22.2, RP11-325E14.5, NPY2R, RP11-12A20.10, AC004866.3, ZNF840P, NPBWR1, MTND3P16, IFNA1, RP11-210K20.6, RP11-85D18.1, AC006499.2, CXCL1, RP11-552E4.3, TEX13C, RP11-484D4.3, RPL7L1P1, AC104532.2, BARHL1,
CTD-2272D18.2, KCNG2, RTL9, POM121L10P, RP11-10G15.4, RP11-432I13.6, RP5-1055C14.6, HSPA8P3, BHLHA15, CTB-55P19.1, KRT18P27, HMGB2P1, AC073621.2, NDUFB1P1, CTB-2L9.1, RP11-447E20.1, SPATA32, HMGN1P7, RP11-480G3.1, ELOBP4, KHSRPP1, COX5BP2, MLLT10P2, RP11-739N20.3, RPS6P16,
RP11-17G11.1, RP11-216F5.1, RP11-235D19.2, PTCHD3P2, RP11-195C7.3, RP11-317B7.2, ALG1L11P, RP11-296E7.1, RBISP2, RP11-745A24.1, ELOVL2, CYP2AB1P, CPA5, RP1-232L24.2, CCT4P2, RP11-365D23.4, RP11-330M2.3, RP11-231N9.1, SPRR1A, RP11-402L5.2, RP11-480D4.5, RP11-556O9.3, RP11-689J19.1, RP11-589M4.2, AC018712.2,
RP11-290L1.6, AF146191.6, RP11-129O7.2, RP11-438N5.4, C2CD4D, ZNF705B, RP11-462B18.3, VENTXP7, OR2AT2P, UGT2B26P, TUBA3GP, OR7E46P, RP11-1267H10.4, RP11-295P9.2, DUSP5P1, PPP1R14BP5, OR2A25, SMARCE1P6, HIF1AP1, RP11-440I14.4, FDPSP5, RP11-140C5.3, RP11-364P2.2, RP11-12A20.11, R3HDM2P2,
FAM25C, UBL5P2, SAMD7, OPTC, AJ239318.1, RP11-243J16.8, CTD-2158P22.4, RPS26P52, GPHA2, RP11-114G11.3, PTGS2, RP5-1099C19.2, RP11-413E1.2, RP11-214N16.2, AC125634.1, HORMAD2, CTC-398G3.6, HNRNPA1P37, RPS10P16, RP11-513O17.1, CICP20, CTC-412M14.5, RP11-142L1.3, OACYLP, OR10A4,
POLR3DP1, PDCL3P1, PIGQP1, IGKV3OR2-268, NPIPB1P, ADORA2B, OR6M1, TP53TG3F, SLC22A31, RP11-746M1.2, AC171558.2, SEPTIN14P4, AL008723.1, AF001550.9, DAZ2, RP11-504P24.5, RP1-39G22.4, ABCD1P4, RP11-613C6.4, RP11-216N14.5, EFL1P1, RP11-64D22.5, ZSCAN5C, RP11-707O23.5, ALG1L9P,
RPL21P133, RP11-588H23.5, TP53TG3GP, DCDC2C, CYP2G2P, VN1R37P, RP11-56B16.1, FOXI1, RP11-170L3.4, EFCAB9, CRCT1, ABBA01000934.1, H2AB2, HMGN2P9, ZSCAN5B, OR5AN2P, RP11-477J21.2, RPL32P9, DUXAP4, AC083855.5, CTC-471J1.10, LCE3D, OR10D1P, RP11-481A20.10, HIGD1AP16,
RP11-452G18.1, RPL23AP30, RP11-1223D19.5, DNM1P31, TFF2, RP11-676B18.2, CTC-260E6.9, IGHJ2, FAM166AP3, RP11-293F5.8, ACTL11P, IGHVII-44-2, TLK2P1, RP4-630J13.1, OR3A1, RP11-609L3.2, TPTE2P4, RP11-402L1.12, DNAJB8, RP3-467N11.2, UOX, DDX39BP2, OR56A1, AC005041.11, OR10R2,
FMO6P, OR5AK2, RP11-718L23.1, AC004840.8, GOLGA8EP, ADAM3B, CSNK1G2P1, RP11-34H11.6, AC005822.1, LGALS9DP, RP11-578C11.2, LCE2C, RP11-848P1.7, CCDC140, MARCHF10, RP11-290I21.2, EFCAB8, PFN1P9, FAM236A, KRT18P24, RP11-1006G14.5, RP11-424M22.1, RPL21P50, RP11-746M1.8, SYT14P1,
SERPINA15P, CTC-308K20.4, ZSCAN5DP, SLC9C2, AC002542.2, ARMH2, ATP6V1G1P6, OR7E104P, RP3-522P13.1, RP11-566K11.2, CTD-2114J12.1, SERPINB13, GAPDHP2, AC013442.1, RP11-481A20.4, FAM74A4, SPINT5P, AC087499.9, KCNT2, TACR1, CDY7P, RPL23AP88, IGHV4-55, RP11-19P22.7, OFD1P5Y,
RP11-428O23.1, TRAJ54, EIF1P1, RPL23AP60, MTHFD1P1, IGKV1-16, AC006548.19, MTCO3P45, SPATA20P1, IGLVIVOR22-2, ZNF519P4, RP11-101P17.15, CTB-60B18.6, UGT2B27P, PTCHD3P3, RPL23AP55, GNG13, RP11-401N16.2, TTTY25P, CTD-2542C24.14, AC018867.1, OR4F21, RP11-794C22.2, RP11-399N22.3, OR14A2
